Organism: Schizosaccharomyces pombe
Source: Gene Ontology annotations
Aspect: cellular component
Evidence codes: IDA direct assay

Genes annotated directly (4):
- spn5: part of, IDA PMID:20123972
- spn7: part of, IDA PMID:20123972
- spn2: part of, IDA PMID:20123972
- spn6: part of, IDA PMID:20123972

GO term: meiotic septin complex
A heterooligomeric septin complex that acts during meiotic cell division.
Identifier: GO:0032152
Parent terms: is a septin complex
